# Natural killer cell, Liver, Liver metastasis

Organism: Mus musculus
Source: CellMarker 2.0
Tissue: Liver
Condition: Liver metastasis

Marker genes (5):
- Klrb1 (killer cell lectin-like receptor subfamily B member 1): experiment (PMID 33398162)
- Ncr1 (natural cytotoxicity triggering receptor 1): experiment (PMID 33398162)
- Plk3 (polo like kinase 3): experiment (PMID 33398162)
- Itga1 (integrin alpha 1): experiment (PMID 33398162)
- lrNK: experiment (PMID 33398162)

Cell Ontology: CL:0000623
Papers: Liver metastasis restrains immunotherapy efficacy via macrophage-mediated T cell elimination. Nature medicine 2021 (PMID 33398162)
